Organism: Homo sapiens
Source: miEAA, NPInter mature

microRNAs (16):
hsa-miR-103a-2-5p, hsa-miR-15b-5p, hsa-miR-16-1-3p, hsa-miR-185-3p, hsa-miR-195-3p, hsa-miR-3184-3p, hsa-miR-3529-5p, hsa-miR-379-3p, hsa-miR-423-5p, hsa-miR-424-5p, hsa-miR-4306, hsa-miR-4458, hsa-miR-4500, hsa-miR-4644, hsa-miR-497-3p, hsa-miR-503-3p

microRNA set: SLC16A3
